Organism: Homo sapiens
Source: Enrichr library PFOCR Pathways 2023
Set type: genes read from a pathway figure of a published paper
Resource: https://pfocr.wikipathways.org/

Genes (9):
EGFR, RICTOR, MTOR, TSC2, PTEN, TSC1, IRS1, PDK1, PDK2

Gene set: PMC3012004 F2
Study: PMC3012004
